Phenotype: resistance to chemicals: increased (Holotoxin A1)
Species: Candida albicans SC5314
Database: Candida Genome Database phenotype annotations
Parent terms: is a resistance to chemicals: increased

Genes whose perturbation gives this phenotype (1):
- NDH51 (Ndh51p): null, heterozygous diploid, classical genetics PMID:38382564; null, homozygous diploid, classical genetics PMID:38382564
